ICD10:Q431
Homo sapiens, DISEASES (Jensen lab), knowledge channel; confidence from 1 to 5

Genes annotated directly: confidence 5, MedlinePlus (4):
NRG3, SEMA3C, SEMA3D, NRG1

Genes annotated directly: confidence 5, MedlinePlus | confidence 4, UniProtKB-KW (6):
EDN3, EDNRB, GDNF, NRTN, RET, SOX10

Genes annotated directly: confidence 4, UniProtKB-KW (4):
- L1CAM (L1 cell adhesion molecule)
- KIFBP (kinesin family binding protein)
- ZEB2 (zinc finger E-box binding homeobox 2)
- ECE1 (endothelin converting enzyme 1)
